Disease: Aphakia
Species: Homo sapiens
Database: Rat Genome Database disease ontology annotations
Description: Absence of crystalline lens totally or partially from field of vision, from any cause except after cataract extraction. Aphakia is mainly congenital or as result of LENS DISLOCATION AND SUBLUXATION.
Identifier: DOID:9008804
Synonyms: Aphakias
Parent terms: is a lens disease
Child terms with annotated genes: anterior segment dysgenesis 2 (2)
Evidence codes: IAGP association of genotype and phenotype; ISO sequence orthology

Genes annotated directly (2):
- FOXE3 (forkhead box E3): IAGP PMID:16826526
- PITX3 (paired like homeodomain 3): ISO PMID:11247667; ISO PMID:25347445

Further genes annotated to more specific terms (1):
- PTCH1 (patched 1)
